# 19922785-Table2

Organism: Homo sapiens
Source: Harmonizome dataset GeneSigDB Published Gene Signatures
Set type: PubMedID
Association: gene-PubMedID associations by PubMedID of publication reporting gene signature
Measurement: association by data aggregation

Genes (34):
- LARP6 (La ribonucleoprotein 6, translational regulator)
- DLG2 (discs large MAGUK scaffold protein 2)
- EPHB4 (EPH receptor B4)
- TBCD (tubulin folding cofactor D)
- EXOSC6 (exosome component 6)
- CST7 (cystatin F)
- SMYD3 (SET and MYND domain containing 3)
- PRKAR2A (protein kinase cAMP-dependent type II regulatory subunit alpha)
- DEDD (death effector domain containing)
- PPFIBP1 (PPFIB scaffold protein 1)
- XPNPEP1 (X-prolyl aminopeptidase 1)
- HEATR1 (HEAT repeat containing 1)
- MAP3K13 (mitogen-activated protein kinase kinase kinase 13)
- NAV1 (neuron navigator 1)
- RNF168 (ring finger protein 168)
- SEC14L2 (SEC14 like lipid binding 2)
- JAM3 (junctional adhesion molecule 3)
- IDNK (IDNK gluconokinase)
- RASL11A (RAS like family 11 member A)
- CDKAL1 (CDKAL1 threonylcarbamoyladenosine tRNA methylthiotransferase)
- NOL4L (nucleolar protein 4 like)
- COL10A1 (collagen type X alpha 1 chain)
- ZNF331 (zinc finger protein 331)
- MASP1 (MBL associated serine protease 1)
- ZNF770 (zinc finger protein 770)
- HAO2 (hydroxyacid oxidase 2)
- NFATC4 (nuclear factor of activated T cells 4)
- USPL1 (ubiquitin specific peptidase like 1)
- MPP7 (MAGUK p55 scaffold protein 7)
- CAMKK2 (calcium/calmodulin dependent protein kinase kinase 2)
- UBE3C (ubiquitin protein ligase E3C)
- TCEA3 (transcription elongation factor A3)
- ABCC9 (ATP binding cassette subfamily C member 9)
- GAB1 (GRB2 associated binding protein 1)

Study: PMID:19922785
Link: http://genesigdb.org/genesigdb/signaturedetail.jsp?signatureId=19922785-Table2
